Kinase: DSTYK (dual serine/threonine and tyrosine protein kinase)
Species: Homo sapiens
Database: KEA3, Cheng.PPI library
Content: binding partners compiled by Cheng and colleagues

Interacting proteins (14):
- ATP5PB (ATP synthase peripheral stalk-membrane subunit b)
- DDT (D-dopachrome tautomerase)
- HSPE1 (heat shock protein family E (Hsp10) member 1)
- IKBKE (inhibitor of nuclear factor kappa B kinase subunit epsilon)
- LSM12 (LSM12 homolog)
- MAD2L1 (mitotic arrest deficient 2 like 1)
- MIF (macrophage migration inhibitory factor)
- MTPN (myotrophin)
- PSMB1 (proteasome 20S subunit beta 1)
- PSMB3 (proteasome 20S subunit beta 3)
- RAB14 (RAB14, member RAS oncogene family)
- RAB5C (RAB5C, member RAS oncogene family)
- RPS9 (ribosomal protein S9)
- UBE2K (ubiquitin conjugating enzyme E2 K)
